Organism: Mus musculus
Source: singleCellBase
Tissue: Thymus

Markers, PMID 32358021 (2):
Ccr7, Itm2a

Markers, PMID 31629685 (2):
Cd44 Kit

Markers, PMID 32358021 (2):
- Sox13 (SRY (sex determining region Y)-box 13)
- Scart1 (scavenger receptor family member expressed on T cells 1)

Markers, PMID 31434685 (1):
- Foxp3 (forkhead box P3)

Markers, PMID 31434685 (1):
- Foxp3 (forkhead box P3)

Markers, PMID 31434685 (1):
- Foxp3 (forkhead box P3)

Markers, PMID 31434685 (1):
- Foxp3 (forkhead box P3)

Markers, PMID 31629685 (3):
Notch1 Gata3 Tcf7

Cell type: T cells, Thymus
Subtypes: Mature T cells; Early T cell progenitors; Gamma delta T cells; Regulatory T cells (Treg)
Papers: UHRF1 Controls Thymocyte Fate Decisions through the Epigenetic Regulation of EGR1 Expression | Single-Cell Analysis Reveals Regulatory Gene Expression Dynamics Leading to Lineage Commitment in Early T Cell Development | IL-2 production by self-reactive CD4 thymocytes scales regulatory T cell generation in the thymus
